Organism: Arabidopsis thaliana
Source: Gene Ontology annotations
Aspect: molecular function
Evidence codes: IBA biological aspect of ancestor; IEA electronic annotation; TAS traceable author statement

Genes annotated directly (1):
- PDH-E1 BETA: enables, TAS PMID:9393637; IEA; IBA

Genes annotated directly: enables, IEA; IBA (5):
AT2G34590, E1 ALPHA, IAR4, MAB1, PDH-E1 ALPHA

GO term: pyruvate dehydrogenase (acetyl-transferring) activity
Catalysis of the reaction: N(6)-[(R)-lipoyl]-L-lysyl-[protein] + pyruvate + H+ = N(6)-[(R)-S(8)-acetyldihydrolipoyl]-L-lysyl-[protein] + CO2.
Identifier: GO:0004739
Synonyms: pyruvate dehydrogenase (lipoamide) activity
Parent terms: is a oxidoreductase activity, acting on the aldehyde or oxo group of donors, disulfide as acceptor
